Organism: Mus musculus
Source: Gene Ontology annotations
Aspect: cellular component
Evidence codes: IBA biological aspect of ancestor

Genes annotated directly (2):
- Kmt2e (lysine (K)-specific methyltransferase 2E): part of, IBA
- Setd5 (SET domain containing 5): part of, IBA

GO term: Set3 complex
A histone deacetylase complex that is involved in transcriptional regulation. In S. cerevisiae, this complex consists of Set3p, Snt1p, Hos4p, Sif2p, Cpr1p, Hos2p, and Hst1p.
Identifier: GO:0034967
Synonyms: HDAC3 complex; SET3C
Parent terms: is a histone deacetylase complex; part of nuclear chromosome; part of chromatin
